Gene list: RASSF3
Species: Homo sapiens
Database: Harmonizome dataset Pathway Commons Protein-Protein Interactions
Description: Ras association (RalGDS/AF-6) domain family member 3. The RAS oncogene (MIM 190020) is mutated in nearly one-third of all human cancers. Members of the RAS superfamily are plasma membrane GTP-binding proteins that modulate intracellular signal transduction pathways. A subfamily of RAS effectors, including RASSF3, share a RAS association (RA) domain.[supplied by OMIM, Jul 2003] (NCBI Entrez Gene Database, 283349)
Link: http://www.ncbi.nlm.nih.gov/gene/283349
Set type: interacting protein
Association: protein-protein associations from low-throughput or high-throughput protein-protein interaction data
Measurement: association by data aggregation

Genes (41):
ANXA2, SIKE1, STK3, DST, SAV1, GABARAP, ANXA1, RASSF5, STRN, B2M, MDM2, STIP1, RASSF2, FGFR1OP2, SNX5, VAPA, ACACA, ERLIN2, MAP1S, STRIP1, MRPL40, GSN, MOB4, STK4, MAP1B,
UBC, STRN4, CDC37, RASSF1, SLMAP, RASSF6, NEB, MAP1LC3B, SH3GLB2, APP, CDK3, RASSF4, STRN3, XPO6, ERC1, VAPB
